Organism: Pseudomonas aeruginosa PAO1
Source: Gene Ontology annotations
Aspect: biological process
Evidence codes: IBA biological aspect of ancestor; IEA electronic annotation

Genes annotated directly (1):
- mltD (membrane-bound lytic murein transglycosylase D): involved in, IEA; IBA

Genes annotated directly: involved in, IEA (7):
- dacC (D-ala-D-ala-carboxypeptidase)
- PA0732 (hypothetical protein)
- PA2854 (hypothetical protein)
- PA3756 (hypothetical protein)
- PA3764 (membrane-bound lytic murein transglycosylase F)
- PA4000 (hypothetical protein)
- PA4485 (hypothetical protein)

Genes annotated directly: involved in, IBA (6):
bacA PA1198 PA1199 PA3047 PA3472 PA3985

Further genes annotated to more specific terms (48):
- alr (biosynthetic alanine racemase)
- amiA (N-acetylmuramoyl-L-alanine amidase)
- amiB (N-acetylmuramoyl-L-alanine amidase)
- ampD (N-acetyl-anhydromuranmyl-L-alanine amidase)
- ampDh2 (protein AmpDh2)
- ampDh3 (protein AmpDh3)
- ddlA (D-alanine--D-alanine ligase)
- ddlB (D-alanine--D-alanine ligase)
- ftsI (penicillin-binding protein 3)
- ftsW (cell division protein FtsW)
- glmM (phosphoglucosamine mutase)
- glmU (bifunctional glucosamine-1-phosphate acetyltransferase/N-acetylglucosamine-1-phosphate uridyltransferase)
- lasA (protease LasA)
- mltB1 (murein hydrolase B)
- mpl (UDP-N-acetylmuramate:L-alanyl-gamma-D-glutamyl-meso-diaminopimelate ligase)
- mraY (phospho-N-acetylmuramoyl-pentapeptide-transferase)
- mrcB (penicillin-binding protein 1B)
- murA (UDP-N-acetylglucosamine 1-carboxyvinyltransferase)
- murB (UDP-N-acetylenolpyruvoylglucosamine reductase)
- murC (UDP-N-acetylmuramate--L-alanine ligase)
- murD (UDP-N-acetylmuramoyl-L-alanyl-D-glutamate synthetase)
- murE (UDP-N-acetylmuramoylalanyl-D-glutamate--2,6-diaminopimelate ligase)
- murF (UDP-N-acetylmuramoyl-tripeptide--D-alanyl-D-alanine ligase)
- murG (undecaprenyldiphospho-muramoylpentapeptide beta-N- acetylglucosaminyltransferase)
- murI (glutamate racemase)
- nagZ (beta-hexosaminidase)
- PA0378
- PA0596 (hypothetical protein)
- PA0597 (nucleotidyl transferase)
- PA0666 (anhydro-N-acetylmuramic acid kinase)
- PA0667 (hypothetical protein)
- PA0788 (hypothetical protein)
- PA1171 (transglycosylase)
- PA1222 (membrane-bound lytic murein transglycosylase A)
- PA2865 (glycosylase)
- PA2963 (hypothetical protein)
- PA3172 (phosphoglycolate phosphatase)
- PA3460 (acetyltransferase)
- PA3992 (hypothetical protein)
- PA4423 (hypothetical protein)
- PA4562 (hypothetical protein)
- PA5198 (LD-carboxypeptidase)
- pbpA (penicillin-binding protein 2)
- pbpC (penicillin-binding protein 3A)
- ponA (penicillin-binding protein 1A)
- rodA (rod shape-determining protein)
- sltB1 (soluble lytic transglycosylase B)
- uppS (ditrans,polycis-undecaprenyl-diphosphate synthase)

GO term: peptidoglycan metabolic process
The chemical reactions and pathways involving peptidoglycans, any of a class of glycoconjugates found only in bacterial cell walls and consisting of long glycan strands of alternating residues of beta-(1,4) linked N-acetylglucosamine and N-acetylmuramic acid, cross-linked by short peptides.
Identifier: GO:0000270
Synonyms: murein metabolic process; murein metabolism; peptidoglycan metabolism
Parent terms: is a glycosaminoglycan metabolic process
Child terms with annotated genes: peptidoglycan biosynthetic process (34); peptidoglycan catabolic process (13); peptidoglycan turnover (14)
